Organism: Homo sapiens
Source: Harmonizome dataset GO Biological Process Annotations 2025
Set type: biological process
Association: gene-biological process associations from curated gene annotations
Measurement: association by literature curation

Genes (12):
RIPK1, PF4, ID2, LIF, CALCA, CSF1, TGFB1, HSF1, IL34, FADD, CASP8, PRKCA

Set: positive regulation of macrophage differentiation
Any process that activates or increases the frequency, rate or extent of macrophage differentiation. (Gene Ontology, GO_0045651)
Link: http://amigo.geneontology.org/amigo/term/GO:0045651
